# cell-cell fusion

Organism: Homo sapiens
Source: Gene Ontology annotations
Aspect: biological process
Evidence codes: IDA direct assay; IMP mutant phenotype

A cellular process in which two or more cells combine together, their plasma membrane fusing, producing a single cell. In some cases, nuclei fuse, producing a polyploid cell, while in other cases, nuclei remain separate, producing a syncytium.

Genes annotated directly (1):
- VASH2 (vasohibin 2): acts upstream of or within, IDA PMID:25184477; IMP PMID:25184477

Further genes annotated to more specific terms (24):
- ADAM12 (ADAM metallopeptidase domain 12)
- ADAMTS15 (ADAM metallopeptidase with thrombospondin type 1 motif 15)
- ADAMTS5 (ADAM metallopeptidase with thrombospondin type 1 motif 5)
- ADGRB3 (adhesion G protein-coupled receptor B3)
- CACNA1H (calcium voltage-gated channel subunit alpha1 H)
- CD81 (CD81 molecule)
- CD9 (CD9 molecule)
- DCSTAMP (dendrocyte expressed seven transmembrane protein)
- DOCK1 (dedicator of cytokinesis 1)
- DOCK2 (dedicator of cytokinesis 2)
- DOCK5 (dedicator of cytokinesis 5)
- ERVFRD-1 (endogenous retrovirus group FRD member 1, envelope)
- ERVW-1 (endogenous retrovirus group W member 1, envelope)
- FER1L5 (fer-1 like family member 5)
- ITGB1 (integrin subunit beta 1)
- IZUMO1 (izumo sperm-oocyte fusion 1)
- KCNH1 (potassium voltage-gated channel subfamily H member 1)
- MYMK (myomaker, myoblast fusion factor)
- MYMX (myomixer, myoblast fusion factor)
- NOS1 (nitric oxide synthase 1)
- NPHS1 (NPHS1 adhesion molecule, nephrin)
- PTGFRN (prostaglandin F2 receptor inhibitor)
- SH3PXD2A (SH3 and PX domains 2A)
- TCTA (T cell leukemia translocation altered)

Identifier: GO:0140253
Synonyms: cell cell fusion; plasma membrane fusion
Parent terms: is a cellular process
Child terms with annotated genes: syncytium formation by cell-cell fusion (24)
